Organism: Homo sapiens
Source: Enrichr library Rummagene kinases
Set type: gene sets mined from supplementary tables of open-access papers
Resource: https://rummagene.com/

Genes (421):
ABCB9, ABI3BP, ACAD10, ACP2, ACTN1, ACTRT2, ACTRT3, ADCY3, ADO, AFF1, AGAP2, AHI1, ALCAM, ALDH2, ALDOA, ALPK2, AMN, ANAPC1, ANKRD55, ANP32B, ARHGAP31, ARHGEF25, ARL6IP4, ASF1A, ATXN1,
ATXN2, AVIL, B4GALNT1, BACH2, BAD, BANF1, BATF, BATF3, BCAS1, BCL10, BCL6, BCL9L, BRAP, BSDC1, C3, CALCA, CAMK2G, CAPSL, CARD11, CATSPERZ, CAVIN1, CBLB, CCDC88B, CCNE2, CCR4,
CD200R1, CD200R1L, CD226, CD28, CD37, CD40, CD48, CD5, CD5L, CD6, CD69, CD70, CD86, CDK4, CENPO, CHRNA9, CHST12, CISD2, CKS1B, CLCN6, CLEC16A, CLEC2D, CLTC, CMC1, COPB1,
CSF2RB, CST6, CTDSP2, CTLA4, CTSH, CUX2, CXCR4, CXCR5, CXXC4, CYP24A1, CYP27B1, CYP2R1, DAB2, DDB2, DDX6, DEXI, DHRS11, DIPK1A, DKKL1, DLEU7, DOC2A, DOK6, DPH5, DPY19L4, DRAP1,
DYNLRB2, EEF1AKMT3, EFCAB3, EFEMP2, EIF1AD, EIF3B, ELMO1, EOMES, EPPK1, EPS15L1, ERG, ESPN, ESRRA, ETS1, EVI5, EXOC6, EXTL2, FAM167B, FAM184A, FAM76B, FBXO48, FCRL1, FCRL2, FCRL3, FCRL5,
FLAD1, FLVCR2, FNDC1, FOSL1, FOXP1, FRMD6, FUCA2, GALC, GATA3, GDPD3, GFI1, GGA3, GGNBP2, GLB1, GNG2, GNPDA1, GOLGB1, GPR65, GRAP2, GRB2, GRB7, GRINA, GSDMA, HAAO, HBS1L,
HECTD4, HHEX, HOXA1, IDE, IFI30, IFITM2, IFITM3, IGSF23, IKZF1, IKZF3, IL12A, IL20RA, IL22RA2, IL2RA, IL7R, IMPG2, INAVA, INSC, INTS8, IQCB1, IQCJ-SCHIP1, IQGAP1, IRF5, IRF8, ITSN2,
JADE2, JAK1, KASH5, KCNH8, KCNK10, KCP, KCTD13, KCTD20, KEAP1, KIF11, KIF21B, KLF2, KLHDC7B, KMT5A, KPNB1, KRABD3, LBH, LCK, LCLAT1, LDLR, LEF1, LENEP, LIMK2, LITAF, LMAN2,
LPP, LRRC31, LRRC34, LRRIQ4, LY86, MADD, MAF, MALT1, MANBA, MAP3K14, MAPK1, MAPK3, MAST3, MCM9, MECOM, MERTK, METTL1, MIF4GD, MMEL1, MPHOSPH9, MPV17L2, MRM1, MRPS7, MTF2, MTRFR,
MXD3, MYB, MYBPC3, MYNN, MYO19, NAA25, NANS, NCAPH2, NCF4, NCOA1, NCOA5, NDFIP1, NGRN, NLRC5, NPEPPS, NPPA, NPPB, NR1D1, NR1H3, NSL1, OGFOD2, OLIG3, ORMDL3, OS9, PARP10,
PBXIP1, PDE3B, PDE4A, PDE4C, PFDN4, PHACTR2, PHEX, PHGDH, PHLDB1, PIGW, PIK3R2, PITPNM2, PKIA, PLAU, PLCB3, PLEC, PLEK, PLXNC1, POGLUT1, POU5F1, POU5F1B, PPA2, PPM1F, PPP4C, PRDX5,
PRM1, PRR5L, PRXL2B, PSMA1, PSMC3, PTGER4, PTPN11, PTPRK, PTRH2, PUS10, PVR, PXT1, PYGO2, RAB3A, RAD51B, RAPH1, RASA2, RASGRF1, RBM17, RCOR1, REL, RGS1, RGS14, RGS21, RHOH,
RILPL2, RMI2, RNFT1, RPL24, RPL5, RPL6, RPS6KA4, RPS6KB1, RRAS2, RREB1, RSPH3, RUNX3, S1PR1, S1PR5, SART1, SATB1, SBNO1, SCNN1A, SCO2, SDK1, SENP7, SESN3, SH2B3, SHC1, SLAMF1,
SLAMF6, SLAMF7, SLC12A5, SLC25A19, SLC30A7, SLC34A1, SLC6A16, SLC9B1, SLC9B2, SMARCA4, SOCS1, SOX8, SP110, SP140, SP140L, SPATC1, SPEF2, SPON1, SPRED2, STAT3, STAT4, STK38, SYDE2, SYF2, SYPL1,
TAGAP, TBKBP1, TBX21, TBX6, TCF7, TEAD2, TEC, TENT4A, TET2, TGFBR3, THEMIS, THRA, THSD7B, TIMMDC1, TLCD3B, TM9SF2, TMEM39A, TMEM87B, TMEM94, TNFAIP8, TNFRSF14, TNFRSF1A, TNFRSF25, TNFSF14, TNIP3,
TNP2, TOP3B, TOX2, TP53INP1, TRAF3, TRAFD1, TREH, TRIM14, TRIM71, TRMT112, TSEN54, TSFM, TSGA10IP, TTC34, TUBD1, TXK, TYMP, UBASH3B, UBE2D3, UPK2, VANGL2, VCAM1, VCL, VDAC1, VEGFB,
VMP1, WWOX, YPEL1, YPEL3, ZBTB11, ZBTB38, ZBTB7B, ZBTB8B, ZC3HAV1, ZC3HAV1L, ZFP36L1, ZFP36L2, ZGPAT, ZMIZ1, ZNF365, ZNF438, ZNF532, ZNF697, ZNF746, ZNHIT3, ZPBP2

Set: PMC6527683-41467 2019 9773 MOESM12 ESM.xlsx-Supplementary Dataset 9-Supplementary Dataset 9 Predicted Regulatory Effects Of Genes GW Th17 Cells R2 0 5 MASTL
Study: PMC6527683
